Disease: Paul-Chao neurodevelopmental syndrome
Species: Xenopus laevis
Database: Alliance of Genome Resources disease annotations
Description: An autosomal dominant intellectual developmental disorder characterized by global developmental delay, delayed walking, variably impaired intellectual development, and poor or absent speech that has material basis in heterozygous mutation in the PPFIA3 gene on chromosome 19q13.
Identifier: DOID:0070823
Synonyms: INTELLECTUAL DEVELOPMENTAL DISORDER WITH IMPAIRED SPEECH, DYSMORPHIC FACIES, AND BEHAVIORAL ABNORMALITIES; NEDPACH; PPFIA3-RELATED NEURODEVELOPMENTAL DISORDER
Parent terms: is a autosomal dominant intellectual developmental disorder; is a syndrome
Evidence codes: IEA electronic annotation

Associated genes (2):
- ppfia3.L (protein tyrosine phosphatase, receptor type, f polypeptide (PTPRF), interacting protein (liprin), alpha 3 L homeolog): implicated via orthology, IEA based on PPFIA3 (Hsa)
- ppfia3.S (protein tyrosine phosphatase, receptor type, f polypeptide (PTPRF), interacting protein (liprin), alpha 3 S homeolog): implicated via orthology, IEA based on PPFIA3 (Hsa)
